inositol biosynthetic process
Candidozyma auris, Gene Ontology annotations

The chemical reactions and pathways resulting in the formation of inositol, 1,2,3,4,5,6-cyclohexanehexol, a growth factor for animals and microorganisms.

Identifier: GO:0006021
Synonyms: inositol anabolism; inositol biosynthesis; inositol formation; inositol synthesis; vitamin Bh biosynthesis; vitamin Bh biosynthetic process
Parent terms: is a inositol metabolic process; is a polyol biosynthetic process
Aspect: biological process
Evidence codes: IEA electronic annotation

Genes annotated directly (1):
- CJI97_002817: acts upstream of or within, IEA
